POLYETHYLENE GLYCOL 4000
Homo sapiens, DGIdb

Targets (5):
- AFP (alpha fetoprotein): NCI
- CYP2E1 (cytochrome P450 family 2 subfamily E member 1): NCI
- GUCA2B (guanylate cyclase activator 2B): NCI
- TG (thyroglobulin): NCI
- UOX (urate oxidase (pseudogene)): NCI
